Compound: ADAMANTANE
Species: Homo sapiens
Database: DSigDB
Evidence: text mining of abstracts

Genes named with it (2):
- CXCR1 (C-X-C motif chemokine receptor 1): PMID 21754038, 23766948, 22299675, 24590008, 22904809, 24892794
- ERBB2 (erb-b2 receptor tyrosine kinase 2): PMID 21593267, 22528156, 23886002, 24214415, 22132146, 23201459
